Gene list: GOBP_REGULATION_OF_PRESYNAPTIC_CYTOSOLIC_CALCIUM_ION_CONCENTRATION
Species: Mus musculus
Database: MSigDB 2026.2.Mm, GO biological process
Description: regulation of presynaptic cytosolic calcium ion concentration
Exact source: GO:0099509

Members (29):
- Adora1 (adenosine A1 receptor)
- Atp2b3 (ATPase, Ca++ transporting, plasma membrane 3)
- Cacna1a (calcium channel, voltage-dependent, P/Q type, alpha 1A subunit)
- Cacna1b (calcium channel, voltage-dependent, N type, alpha 1B subunit)
- Cacna1d (calcium channel, voltage-dependent, L type, alpha 1D subunit)
- Cacna1e (calcium channel, voltage-dependent, R type, alpha 1E subunit)
- Cacnb2 (calcium channel, voltage-dependent, beta 2 subunit)
- Cacnb4 (calcium channel, voltage-dependent, beta 4 subunit)
- Calb1 (calbindin 1)
- Calb2 (calbindin 2)
- Cdk5 (cyclin dependent kinase 5)
- Cnr1 (cannabinoid receptor 1)
- Erc1 (ELKS/RAB6-interacting/CAST family member 1)
- Erc2 (ELKS/RAB6-interacting/CAST family member 2)
- Htr1b (5-hydroxytryptamine (serotonin) receptor 1B)
- Kcnh1 (potassium voltage-gated channel, subfamily H (eag-related), member 1)
- Marcksl1 (MARCKS-like 1)
- Ncs1 (neuronal calcium sensor 1)
- Npy (neuropeptide Y)
- Npy1r (neuropeptide Y receptor Y1)
- Osbpl2 (oxysterol binding protein-like 2)
- P2rx1 (purinergic receptor P2X, ligand-gated ion channel, 1)
- P2rx2 (purinergic receptor P2X, ligand-gated ion channel, 2)
- P2ry1 (purinergic receptor P2Y, G-protein coupled 1)
- P2ry2 (purinergic receptor P2Y, G-protein coupled 2)
- P2ry4 (pyrimidinergic receptor P2Y, G-protein coupled, 4)
- Rimbp2 (RIMS binding protein 2)
- Sv2b (synaptic vesicle glycoprotein 2b)
- Tspoap1 (TSPO associated protein 1)
